Gene list: Mansonelliasis
Species: Homo sapiens
Database: Harmonizome dataset DisGeNET Gene-Disease Associations
Description: A filariasis that involves parasitic infection by the nematodes Mansonella ozzardi or Mansonella perstans, which reside in the skin or body cavities. The nematode is transmitted through the bite of midges and blackflies. (Human Disease Ontology, DOID_1081)
Link: https://www.disgenet.org/browser/0/1/0/C0024759
Set type: disease
Association: gene-disease associations curated from genetic association studies
Measurement: genetic association by data aggregation from genome-wide association and other genetic association studies

Genes (10):
CXCL9, IL27, CCL17, CCL13, CCL24, CXCL10, CCL22, CCL18, IL17D, MYDGF
